Organism: Homo sapiens
Source: Gene Ontology annotations
Aspect: molecular function
Evidence codes: EXP inferred from experiment; IEA electronic annotation

Genes annotated directly (1):
- ENPEP: enables, EXP PMID:10692253; EXP PMID:23888046; IEA

GO term: glutamyl aminopeptidase activity
Catalysis of the release of a N-terminal glutamate (and to a lesser extent aspartate) from a peptide.
Identifier: GO:0004230
Parent terms: is a aminopeptidase activity
